Organism: Drosophila melanogaster
Source: TFLink, small- and large-scale evidence

Targets (4):
- Adh (Alcohol dehydrogenase)
- Adhr (Adh-related)
- Fbp1 (Fat body protein 1)
- Yp1 (Yolk protein 1)

Transcription factor: Aef1 (Adult enhancer factor 1)
